microRNA set: negative regulation of hemoglobin biosynthetic process (GO:0046986)
Species: Mus musculus
Database: miEAA, GO Annotations indirect mature

microRNAs (1):
- mmu-miR-34b-5p
